ZNF549 (zinc finger protein 549)
Homo sapiens, ChEA3 tissue library, prostate

Content: genes co-expressed with the factor in samples of this tissue

Co-expressed genes (300):
ZNF493, ZNF611, ZNF506, ZFP14, TEX9, FAM221A, TSPAN10, FAM227A, WHAMMP3, ZNF382, ZNF557, ZNF333, ZNF850, ZNF445, ZNF667, ZNF773, ZNF891, CCDC125, RP11-10O17.1, RPAP2, FAM241A, ZNF431, ABRAXAS1, MTO1, KLHL6,
NOPCHAP1, ZNF519, RP11-308D16.2, SBF2, C12orf76, ZNF8, ZNF26, ZNF280D, ZNF383, ZNF793, NIBAN3, FGF13, MBD5, SLC27A5, ALG11, ZNF665, TCAF2, ZNF347, CHST12, ERVW-1, B4GALNT2, ZNF264, CDKL5, HLA-DQA1, ZNF765,
FAM47E, SMAD2, ZNF548, RPS6KA5, WDPCP, SLC35E3, ZNF37BP, TTC7B, LRCH3, PCDHA4, KLRD1, KIR3DX1, CTD-2245F17.3, ZNF814, CCDC122, MIPOL1, DPY19L2P2, RP11-455G16.1, TPH2, LTO1, MCF2L2, ABCA9, MTRFR, ZBTB25, TOGARAM2,
OLA1P3, ATXN3, RP11-646I6.3, ZNF470, CRYBB2P1, ZNF551, ZNF587, USP49, PLEKHA5, ZNF562, FRK, RP11-307A17.2, SLC60A2, ZNF345, HELB, HLA-L, FSIP2, EFHC1, WTIP, RP11-153M7.3, ACOT11, ORC4, C8orf34, LRRC57, AL023806.1,
ZNF439, KPNA5, ACSM2A, ZNF233, BMS1P1, KIAA1328, KYNU, ZNF37A, CLN5, CATSPER2, AGO3, DNAL1, CYB5R5, MAPKAPK5, SFT2D2, TMEM45A, ZNF417, CA5B, TBCK, ZC3H11D, GTF2IP7, RP11-124L9.2, ZNF586, ARL17B, ZNF268,
MDM4, C4orf36, CTD-2554C21.2, ABCA6, TIGD1, DCDC1, TMEM192, SLC14A2, ZNF675, SPEF2, MORC4, ZNF283, PIGL, ZNF440, ODF2L, ZNF587B, ZNF483, PPIP5K2, C5AR2, C4BPB, ATP9B, ANKLE1, ASPA, ZDHHC15, ZSCAN5A,
TYW5, TCTN1, FBXL20, KIAA2012, SLFN12L, CACNA1A, BCAS3, CCDC30, INTU, CFLAR, POU5F2, HYKK, GPALPP1, BLOC1S6, ZNF321P, CYB5R4, NEDD4, ZNF674, ZNF670-ZNF695, ZSCAN30, RGPD5, ZNF844, ZNF529, LINC00680, ZNF841,
WHAMMP2, RP11-226E21.4, ZNF426, DMAC2L, ASB3, NBPF9, CAPS2, DDHD1, DYNAP, ITK, ZNF70, RBM28, HINFP, PMM2, HTN1, GADL1, ASTN2, SCAND2P, KATNAL2, GTF2IRD2, CECR7, SLC25A16, AKR1B15, SHPRH, KCNE4,
TRIM72, CSPG4P12, GALR1, SULT1B1, EYS, ZNF200, ZNF44, CEP43, CA5A, MGAT4C, ZNF713, FAM228B, SSTR2, GSG1, ZNF785, CCDC66, ADAM32, STK33, CPLANE1, IGFL4, HOOK3, CFAP54, C2CD3, SPATA6L, INTS6,
ZKSCAN3, LCLAT1, ZNF471, FRRS1L, ABCC9, OPHN1, ZNF577, RABGAP1L, REL, RP11-9J18.1, DRC8, ZNF554, HERC2P9, ZNF141, MPV17L, GK5, SMG1P1, PPP2R2B, NXNL2, LRP2BP, ZNF19, ZNF124, SAG, ZBTB8B, TET1,
BAZ2B, MAGI2, RP5-1000K24.2, CCDC148, AP4S1, CLASP2, KLHL33, MACROD2, APOL4, HERC2P8, UNC80, EFCAB6, PHC3, GPR155, AC109486.1, TBC1D8B, EPC1, PDE6A, ZNF774, PEAK1, ATP10B, GABPB2, ZNF829, SHC4, ZNF544,
NOTCH2NLA, PLEKHM3, UGGT2, INO80D, ZNF320, ATM, HERC2P5, MYORG, FCAR, CACNG8, UTS2B, PARP15, ANKRD36, TAF8, FARP1, ATF7IP, DLEU1, ZNF552, TMEM212, PUS7L, PCDHGA6, ADAMTSL3, ZNF546, RP11-551L14.4, NPAP1
